Gene set: cytoskeleton-dependent intracellular transport
Species: Homo sapiens
Database: Harmonizome dataset GO Biological Process Annotations 2025
Description: The directed movement of substances along cytoskeletal elements such as microfilaments or microtubules within a cell. (Gene Ontology, GO_0030705)
Link: http://amigo.geneontology.org/amigo/term/GO:0030705
Set type: biological process
Association: gene-biological process associations from curated gene annotations
Measurement: association by literature curation

Genes (18):
- CCDC186 (coiled-coil domain containing 186)
- MAP6D1 (MAP6 domain containing 1)
- MAP6 (microtubule associated protein 6)
- HOOK1 (hook microtubule tethering protein 1)
- DYNC1I2 (dynein cytoplasmic 1 intermediate chain 2)
- CCDC88B (coiled-coil and HOOK domain protein 88B)
- HOOK2 (hook microtubule tethering protein 2)
- CCDC88C (coiled-coil and HOOK domain protein 88C)
- KIFBP (kinesin family binding protein)
- F8A1 (coagulation factor VIII associated 1)
- TUBB (tubulin beta class I)
- CCDC88A (coiled-coil and HOOK domain protein 88A)
- DYNC1I1 (dynein cytoplasmic 1 intermediate chain 1)
- TUBA1C (tubulin alpha 1c)
- TUBA1A (tubulin alpha 1a)
- TUBA1B (tubulin alpha 1b)
- HOOK3 (hook microtubule tethering protein 3)
- MYO10 (myosin X)
